# regulation of Rac protein signal transduction

Organism: Xenopus tropicalis
Source: Gene Ontology annotations
Aspect: biological process
Evidence codes: IBA biological aspect of ancestor

Any process that modulates the frequency, rate or extent of Rac protein signal transduction.

Genes annotated directly: involved in, IBA (4):
arhgap17, cadm4, kbtbd7, sh3bp1

Further genes annotated to more specific terms (4):
- tns3 (tensin 3)
- pik3cg (phosphatidylinositol-4,5-bisphosphate 3-kinase catalytic subunit gamma)
- arhgap24 (Rho GTPase activating protein 24)
- arhgap44 (Rho GTPase activating protein 44)

Identifier: GO:0035020
Parent terms: is a regulation of small GTPase mediated signal transduction
Regulates: regulates Rac protein signal transduction
Child terms with annotated genes: negative regulation of Rac protein signal transduction (2); positive regulation of Rac protein signal transduction (2)
